ribonuclease MRP complex (GO:0000172)
Mus musculus, miEAA, GO Annotations indirect mature

microRNAs (3):
- mmu-miR-590-5p
- mmu-miR-21a-5p
- mmu-miR-137-3p
